# ARID2 (AT-rich interaction domain 2)

Organism: Homo sapiens
Source: ChEA3 tissue library, endocrine glands
Content: genes co-expressed with the factor in samples of this tissue

Co-expressed genes (300):
ZFX, DYNC2H1, UGGT2, CYB5R4, AL354822.1, MAN1A2, TUT4, KCNV1, ELF2, ZZEF1, RIF1, TOGARAM1, SPG11, ZDHHC15, BIRC6, ATP9B, FRK, NCOR1, ANKRD36C, DNAH7, NOPCHAP1, POTEC, ZNF180, KIAA0825, USP34,
SHPRH, ZFP14, KMT2C, ANKRD36B, CEP78, DNAJB1P1, ZNF670-ZNF695, RP1-76C18.1, MON2, REV3L, ALMS1, ATMIN, MDM4, STK3, REL, RABGAP1L, LCLAT1, GNL3L, CFL1P1, DMXL1, CMSS1, ARID1B, MDN1, DDHD1, KPNA5,
DENND4C, AC024560.3, WDFY3, PCM1, PREX2, ZNF197, AKR1B15, ANKRD20A19P, SSH2, RP11-337A23.5, GON4L, ERVW-1, N4BP2, VPS13D, RASA2, B4GALNT2, CPLANE1, SETX, N4BP2L2, HERPUD2, TFPI, RANBP2, CCDC7, BPTF, ARHGEF28,
VPS13C, CFLAR, BAZ2B, MIPOL1, SIDT1, PKN2, ZNF81, TPH2, CHD6, KIAA1328, CEP350, UTRN, TACC1, TMEM212, ARL5A, ZNF407, ZNF772, RPAP2, FAT4, TAS2R30, TMED8, MYCBP2, CCDC169, VPS13B, AC008072.1,
CCDC144BP, CAPN7, MYO9A, HERC1, ZNF471, VPS13A, PRR14L, GLIPR1L2, RALGAPA1, RAB11FIP1P1, DIP2A, HLA-DPB2, FER, OMG, B3GALNT2, ZNF460, BBIP1, SMAD2, BLTP1, RPL12P20, VWA2, CFAP69, RNF169, CEP192, RPS27P29,
ULK4, USP9X, AP000769.1, NF1, ZNF678, AC003989.4, GDAP2, CDK19, KDM4C, RAPGEF6, ARHGAP42, LRBA, RP11-124L9.2, HTR1DP1, MKRN5P, UBE2CP1, RP11-57C19.2, USP24, TNRC6B, ICE1, ERCC6, RP11-613F7.1, TRRAP, REST, H3P36,
YBX1P3, RP5-961K14.2, ZNF826P, SMG1P1, ATM, AL356053.1, RP11-342L8.2, DYRK1A, SMG1P3, UNC13C, CCT8P1, PRDM7, HECTD1, HECTD4, FBXO15, TIGD1, PPP4R3A, PDE6A, FNDC3B, LRIG2, PHACTR2P1, TPK1, TET2, BMP2KL, AHCTF1,
ADGB, SCAF8, MACF1, ZNF782, SFT2D2, TIMM10B, MPDZ, BDP1, GOLGA6L1, IRGM, BRWD1, SYNE2, AGTPBP1, ZNF91, CEP295, AC006994.1, DCAF16, RPL7P49, RP11-274B21.1, FAM228B, PRELID1P3, ZNF480, ZNF236, DDX10P1, WDR7,
PGM2L1, CCDC125, RALGAPA2, ANKEF1, PHACTR3, RP11-726G1.1, ATR, RPL17P17, CYP51A1P3, WDR41, RSPRY1, ATP1B1P1, RP11-289A15.1, ITK, DICER1, BTAF1, AC005042.2, KDM3B, USP33, ATXN1, ARF1P2, DDX18P5, RP11-17E4.1, SLC22A25, RP4-620E11.4,
BMPR1A, MAGI3, ZNF879, NDUFB6, ZBTB20, DMXL2, USP47, MAS1, PCNX4, PPIP5K2, SPATA31C1, NBAS, UBR3, C9orf72, INTU, SMG1, MTRFR, RP5-1041C10.3, NMNAT1P1, METTL21AP1, AC124312.1, RP11-369K16.1, DYNAP, PATJ, PHF3,
ALPK1, EIF4B, ATL3, DOP1A, YEATS2, MAB21L2, CTD-2339M3.1, LDHAL6CP, MED13L, MTR, RP11-277I20.2, ATP6V0E1P1, RP1-179N16.3, SLC2A3P2, PPP1R8P1, DYNC1H1, SLC9A7, RELCH, TNKS, TCF7L2, PALS2, RP11-106E7.1, NIPBL, WHAMMP2, RP11-797H7.1,
FOCAD, RP11-317B17.4, BNIP3P42, RP1-228H13.1, KMT2A, FAM241A, ATAD2B, RP11-680L20.1, PHIP, RP11-532F6.2, RP11-311B14.1, POLR3DP1, POF1B, ZNF644, RP4-701O16.5, SMCHD1, FCF1P5, CHD9, HIPK3, SPTLC3, UBE2F-SCLY, PPP6R3, CDK13, UBE3A, RP13-36G14.3
